Organism: Homo sapiens
Source: miEAA, GO Annotations indirect mature

microRNAs (13):
hsa-miR-532-3p hsa-miR-6511b-3p hsa-miR-1260b hsa-miR-2681-3p hsa-miR-6511a-3p hsa-miR-1224-3p hsa-miR-375-3p hsa-miR-1260a hsa-miR-4433b-5p hsa-miR-96-3p hsa-miR-6750-3p hsa-miR-5684 hsa-miR-551b-5p

microRNA set: coenzyme A transmembrane transport (GO:0035349)
